iModulon: NarL
Species: Escherichia coli K-12
Database: iModulonDB, PRECISE 278
Regulator: NarL
Function: Nitrate respiration
Category: Energy Metabolism
Method: independent component analysis of RNA-seq profiles; genes with weights of opposite sign move in opposite directions

Genes (29):
- napG (ferredoxin-type protein NapG): weight +0.216
- napB (periplasmic nitrate reductase cytochrome c550 protein): weight +0.202
- napA (periplasmic nitrate reductase subunit NapA): weight +0.193
- napH (ferredoxin-type protein NapH): weight +0.188
- nirC (nitrite transporter NirC): weight +0.179
- narK (nitrate:nitrite antiporter NarK): weight +0.174
- narI (nitrate reductase A subunit gamma): weight +0.162
- nirD (nitrite reductase (NADH) small subunit): weight +0.161
- nirB (nitrite reductase (NADH) large subunit): weight +0.154
- narH (nitrate reductase A subunit beta): weight +0.153
- narJ (nitrate reductase 1 molybdenum cofactor assembly chaperone): weight +0.150
- narG (nitrate reductase A subunit alpha): weight +0.141
- napF (ferredoxin-type protein): weight +0.127
- napC (periplasmic nitrate reductase cytochrome c protein): weight +0.121
- napD (NapA signal peptide-binding chaperone NapD): weight +0.107
- yehD (putative fimbrial protein YehD): weight +0.101
- ccmE (periplasmic heme chaperone): weight +0.101
- nikA (Ni(2(+)) ABC transporter periplasmic binding protein): weight -0.100
- nrfA (cytochrome c552 nitrite reductase): weight +0.100
- ccmA (cytochrome c maturation protein A): weight +0.091
- nrfD (putative menaquinol-cytochrome c reductase subunit NrfD): weight +0.089
- nrfB (periplasmic nitrite reductase penta-heme c-type cytochrome): weight +0.088
- nrfC (putative menaquinol-cytochrome c reductase 4Fe-4S subunit): weight +0.087
- dmsB (dimethyl sulfoxide reductase subunit B): weight +0.085
- dmsC (dimethyl sulfoxide reductase subunit C): weight +0.085
- ccmC (cytochrome c maturation protein C): weight +0.084
- ccmG (thiol:disulfide oxidoreductase CcmG): weight +0.081
- ykgO (50S ribosomal subunit protein L36B): weight +0.077
- ccmF (holocytochrome c synthase CcmF component): weight +0.072
